Disease: Ciliopathies
Species: Homo sapiens
Database: DisGeNET, curated associations
UMLS: C4277690
Class: Congenital Abnormality

Associated genes (110):
- OFD1 (OFD1 centriole and centriolar satellite protein): score 0.55; CLINGEN, GENOMICS_ENGLAND; 4 papers
- WDR19 (WD repeat domain 19): score 0.55; GENOMICS_ENGLAND; 0 papers
- KIF7 (kinesin family member 7): score 0.54; GENOMICS_ENGLAND; 0 papers
- CEP290 (centrosomal protein 290): score 0.40; GENOMICS_ENGLAND; 0 papers
- TMEM67 (transmembrane protein 67): score 0.39; GENOMICS_ENGLAND; 0 papers
- RPGRIP1L (RPGRIP1 like): score 0.37; GENOMICS_ENGLAND; 0 papers
- BBS2 (Bardet-Biedl syndrome 2): score 0.36; GENOMICS_ENGLAND; 0 papers
- DYNC2H1 (dynein cytoplasmic 2 heavy chain 1): score 0.35; GENOMICS_ENGLAND; 0 papers
- NEK1 (NIMA related kinase 1): score 0.34; GENOMICS_ENGLAND; 0 papers
- MKKS (MKKS centrosomal shuttling protein): score 0.34; GENOMICS_ENGLAND; 0 papers
- IQCB1 (IQ motif containing B1): score 0.34; GENOMICS_ENGLAND; 0 papers
- AHI1 (Abelson helper integration site 1): score 0.34; GENOMICS_ENGLAND; 0 papers
- MKS1 (MKS transition zone complex subunit 1): score 0.34; GENOMICS_ENGLAND; 0 papers
- CC2D2A (coiled-coil and C2 domain containing 2A): score 0.34; GENOMICS_ENGLAND; 0 papers
- CPLANE1 (ciliogenesis and planar polarity effector complex subunit 1): score 0.34; GENOMICS_ENGLAND; 0 papers
- ARL13B (ARF like GTPase 13B): score 0.34; GENOMICS_ENGLAND; 0 papers
- NEK8 (NIMA related kinase 8): score 0.34; GENOMICS_ENGLAND; 0 papers
- NPHP1 (nephrocystin 1): score 0.33; GENOMICS_ENGLAND; 0 papers
- RPGR (retinitis pigmentosa GTPase regulator): score 0.33; GENOMICS_ENGLAND; 0 papers
- SDCCAG8 (SHH signaling and ciliogenesis regulator SDCCAG8): score 0.33; GENOMICS_ENGLAND; 0 papers
- ZNF423 (zinc finger protein 423): score 0.33; GENOMICS_ENGLAND; 0 papers
- NPHP3 (nephrocystin 3): score 0.33; GENOMICS_ENGLAND; 0 papers
- WDR35 (WD repeat domain 35): score 0.33; GENOMICS_ENGLAND; 0 papers
- TTC21B (tetratricopeptide repeat domain 21B): score 0.33; GENOMICS_ENGLAND; 0 papers
- PKHD1 (PKHD1 ciliary IPT domain containing fibrocystin/polyductin): score 0.32; GENOMICS_ENGLAND; 0 papers
- CEP164 (centrosomal protein 164): score 0.32; GENOMICS_ENGLAND; 0 papers
- RPGRIP1 (RPGR interacting protein 1): score 0.32; GENOMICS_ENGLAND; 0 papers
- IFT80 (intraflagellar transport 80): score 0.32; GENOMICS_ENGLAND; 0 papers
- XPNPEP3 (X-prolyl aminopeptidase 3): score 0.32; GENOMICS_ENGLAND; 1 papers
- LCA5 (lebercilin LCA5): score 0.32; GENOMICS_ENGLAND; 0 papers
- BBS1 (Bardet-Biedl syndrome 1): score 0.31; GENOMICS_ENGLAND; 0 papers
- BBS4 (Bardet-Biedl syndrome 4): score 0.31; GENOMICS_ENGLAND; 0 papers
- TULP1 (TUB like protein 1): score 0.31; GENOMICS_ENGLAND; 0 papers
- UMOD (uromodulin): score 0.31; GENOMICS_ENGLAND; 0 papers
- USH2A (usherin): score 0.31; GENOMICS_ENGLAND; 0 papers
- TRIM32 (tripartite motif containing 32): score 0.31; GENOMICS_ENGLAND; 0 papers
- CRB1 (crumbs cell polarity complex component 1): score 0.31; GENOMICS_ENGLAND; 0 papers
- B9D1 (B9 domain containing 1): score 0.31; GENOMICS_ENGLAND; 3 papers
- INVS (inversin): score 0.31; GENOMICS_ENGLAND; 0 papers
- BBS9 (Bardet-Biedl syndrome 9): score 0.31; GENOMICS_ENGLAND; 0 papers
- TMEM216 (transmembrane protein 216): score 0.31; GENOMICS_ENGLAND; 0 papers
- TMEM237 (transmembrane protein 237): score 0.31; GENOMICS_ENGLAND; 0 papers
- CCDC28B (coiled-coil domain containing 28B): score 0.31; GENOMICS_ENGLAND; 1 papers
- TMEM231 (transmembrane protein 231): score 0.31; GENOMICS_ENGLAND; 0 papers
- TCTN2 (tectonic family member 2): score 0.31; GENOMICS_ENGLAND; 0 papers
- GLIS2 (GLIS family zinc finger 2): score 0.31; GENOMICS_ENGLAND; 0 papers
- BBS5 (Bardet-Biedl syndrome 5): score 0.31; GENOMICS_ENGLAND; 0 papers
- EVC2 (EvC ciliary complex subunit 2): score 0.31; GENOMICS_ENGLAND; 0 papers
- CIBAR1 (CBY1 interacting BAR domain containing 1): score 0.31; CTD; 1 papers
- NPHP4 (nephrocystin 4): score 0.31; GENOMICS_ENGLAND; 0 papers
- ACVR2B (activin A receptor type 2B): score 0.30; GENOMICS_ENGLAND; 0 papers
- CFTR (CF transmembrane conductance regulator): score 0.30; GENOMICS_ENGLAND; 0 papers
- CRX (cone-rod homeobox): score 0.30; GENOMICS_ENGLAND; 0 papers
- NKX2-5 (NK2 homeobox 5): score 0.30; GENOMICS_ENGLAND; 0 papers
- DNAH5 (dynein axonemal heavy chain 5): score 0.30; GENOMICS_ENGLAND; 0 papers
- DNAH8 (dynein axonemal heavy chain 8): score 0.30; GENOMICS_ENGLAND; 0 papers
- EVC (EvC ciliary complex subunit 1): score 0.30; GENOMICS_ENGLAND; 0 papers
- GDF1 (growth differentiation factor 1): score 0.30; GENOMICS_ENGLAND; 0 papers
- GUCY2D (guanylate cyclase 2D, retinal): score 0.30; GENOMICS_ENGLAND; 0 papers
- IMPDH1 (inosine monophosphate dehydrogenase 1): score 0.30; GENOMICS_ENGLAND; 0 papers
- KCNJ13 (potassium inwardly rectifying channel subfamily J member 13): score 0.30; GENOMICS_ENGLAND; 0 papers
- MYO7A (myosin VIIA): score 0.30; GENOMICS_ENGLAND; 0 papers
- NODAL (nodal growth differentiation factor): score 0.30; GENOMICS_ENGLAND; 0 papers
- PKD2 (polycystin 2, transient receptor potential cation channel): score 0.30; GENOMICS_ENGLAND; 0 papers
- RPE65 (retinoid isomerohydrolase RPE65): score 0.30; GENOMICS_ENGLAND; 0 papers
- SCNN1A (sodium channel epithelial 1 subunit alpha): score 0.30; GENOMICS_ENGLAND; 0 papers
- SCNN1B (sodium channel epithelial 1 subunit beta): score 0.30; GENOMICS_ENGLAND; 0 papers
- SCNN1G (sodium channel epithelial 1 subunit gamma): score 0.30; GENOMICS_ENGLAND; 0 papers
- LEFTY2 (left-right determination factor 2): score 0.30; GENOMICS_ENGLAND; 0 papers
- TSC1 (TSC complex subunit 1): score 0.30; GENOMICS_ENGLAND; 0 papers
- TSC2 (TSC complex subunit 2): score 0.30; GENOMICS_ENGLAND; 0 papers
- CLRN1 (clarin 1): score 0.30; GENOMICS_ENGLAND; 0 papers
- VHL (von Hippel-Lindau tumor suppressor): score 0.30; GENOMICS_ENGLAND; 0 papers
- ZIC3 (Zic family zinc finger 3): score 0.30; GENOMICS_ENGLAND; 0 papers
- DNAH11 (dynein axonemal heavy chain 11): score 0.30; GENOMICS_ENGLAND; 0 papers
- FOXH1 (forkhead box H1): score 0.30; GENOMICS_ENGLAND; 0 papers
- LRAT (lecithin retinol acyltransferase): score 0.30; GENOMICS_ENGLAND; 0 papers
- NR1H4 (nuclear receptor subfamily 1 group H member 4): score 0.30; GENOMICS_ENGLAND; 0 papers
- USH1C (USH1 protein network component harmonin): score 0.30; GENOMICS_ENGLAND; 0 papers
- TOPORS (TOP1 binding arginine/serine rich protein, E3 ubiquitin ligase): score 0.30; GENOMICS_ENGLAND; 0 papers
- AIPL1 (AIP like 1 HSP90 co-chaperone): score 0.30; GENOMICS_ENGLAND; 0 papers
- ATXN10 (ataxin 10): score 0.30; GENOMICS_ENGLAND; 0 papers
- WHRN (whirlin): score 0.30; GENOMICS_ENGLAND; 0 papers
- WDPCP (WD repeat containing planar cell polarity effector): score 0.30; GENOMICS_ENGLAND; 0 papers
- TMEM138 (transmembrane protein 138): score 0.30; GENOMICS_ENGLAND; 0 papers
- CCDC40 (coiled-coil domain 40 molecular ruler complex subunit): score 0.30; GENOMICS_ENGLAND; 0 papers
- DNAAF2 (dynein axonemal assembly factor 2): score 0.30; GENOMICS_ENGLAND; 0 papers
- BBS7 (Bardet-Biedl syndrome 7): score 0.30; GENOMICS_ENGLAND; 0 papers
- SPATA7 (spermatogenesis associated 7): score 0.30; GENOMICS_ENGLAND; 0 papers
- CDH23 (cadherin related 23): score 0.30; GENOMICS_ENGLAND; 0 papers
- PCDH15 (protocadherin related 15): score 0.30; GENOMICS_ENGLAND; 0 papers
- CRELD1 (CRELD disulfide isomerase 1): score 0.30; GENOMICS_ENGLAND; 0 papers
- TCTN1 (tectonic family member 1): score 0.30; GENOMICS_ENGLAND; 0 papers
- BBS10 (Bardet-Biedl syndrome 10): score 0.30; GENOMICS_ENGLAND; 0 papers
- B9D2 (B9 domain containing 2): score 0.30; GENOMICS_ENGLAND; 2 papers
- ADGRV1 (adhesion G protein-coupled receptor V1): score 0.30; GENOMICS_ENGLAND; 0 papers
- ARL6 (ARF like GTPase 6): score 0.30; GENOMICS_ENGLAND; 0 papers
- CEP41 (centrosomal protein 41): score 0.30; GENOMICS_ENGLAND; 0 papers
- IFT43 (intraflagellar transport 43): score 0.30; GENOMICS_ENGLAND; 0 papers
- LRRC56 (leucine rich repeat containing 56): score 0.30; GENOMICS_ENGLAND; 1 papers
- TTC8 (tetratricopeptide repeat domain 8): score 0.30; GENOMICS_ENGLAND; 0 papers
- DNAAF1 (dynein axonemal assembly factor 1): score 0.30; GENOMICS_ENGLAND; 0 papers
- USH1G (USH1 protein network component sans): score 0.30; GENOMICS_ENGLAND; 0 papers
- RDH12 (retinol dehydrogenase 12): score 0.30; GENOMICS_ENGLAND; 0 papers
- BBS12 (Bardet-Biedl syndrome 12): score 0.30; GENOMICS_ENGLAND; 0 papers
- HYLS1 (HYLS1 centriolar and ciliogenesis associated): score 0.30; GENOMICS_ENGLAND; 0 papers
- CCDC39 (coiled-coil domain 39 molecular ruler complex subunit): score 0.30; GENOMICS_ENGLAND; 0 papers
- RD3 (RD3 regulator of GUCY2D): score 0.30; GENOMICS_ENGLAND; 0 papers
- DNAAF3 (dynein axonemal assembly factor 3): score 0.30; GENOMICS_ENGLAND; 0 papers
- PCARE (photoreceptor cilium actin regulator): score 0.30; GENOMICS_ENGLAND; 0 papers
